# chromic chloride

Organism: Homo sapiens
Source: Harmonizome dataset CTD Gene-Chemical Interactions
Set type: chemical
Association: gene-chemical associations by manual literature curation
Measurement: association by literature curation

Genes (14):
- BAX (BCL2 associated X, apoptosis regulator)
- BCL2 (BCL2 apoptosis regulator)
- CASP3 (caspase 3)
- CASP8 (caspase 8)
- CAT (catalase)
- CCL2 (C-C motif chemokine ligand 2)
- CXCL8 (C-X-C motif chemokine ligand 8)
- GSR (glutathione-disulfide reductase)
- ICAM1 (intercellular adhesion molecule 1)
- IL6 (interleukin 6)
- INS (insulin)
- SERPINA1 (serpin family A member 1)
- SLC2A4 (solute carrier family 2 member 4)
- TNF (tumor necrosis factor)

Link: http://ctdbase.org/detail.go?type=chem&acc=C022990
